Compound: AE9C90CB
Species: Homo sapiens
Database: Probes & Drugs

Targets (4):
- CHRM4 (cholinergic receptor muscarinic 4): antagonist; biochemical pActivity 9.5
- CHRM5 (cholinergic receptor muscarinic 5): antagonist; biochemical pActivity 9.5
- CHRM2 (cholinergic receptor muscarinic 2): antagonist; biochemical pActivity 8.6
- CHRM3 (cholinergic receptor muscarinic 3): antagonist; biochemical pActivity 9.9
